# Abnormal Spinal Cord White Matter Morphology MP:0008027

Organism: Mus musculus
Source: Enrichr library MGI Mammalian Phenotype Level 4 2024
Set type: genes associated with a phenotype
Resource: http://www.informatics.jax.org/

Genes (15):
- Galc (galactosylceramidase)
- Hgs (HGF-regulated tyrosine kinase substrate)
- Afg3l2 (AFG3-like AAA ATPase 2)
- Atrn (attractin)
- Slc33a1 (solute carrier family 33 (acetyl-CoA transporter), member 1)
- Tenm4 (teneurin transmembrane protein 4)
- Usp14 (ubiquitin specific peptidase 14)
- Klc1 (kinesin light chain 1)
- Kcnn2 (potassium intermediate/small conductance calcium-activated channel, subfamily N, member 2)
- Pitpna (phosphatidylinositol transfer protein, alpha)
- Zfp24 (zinc finger protein 24)
- Kcnj10 (potassium inwardly-rectifying channel, subfamily J, member 10)
- Atp8a2 (ATPase, aminophospholipid transporter-like, class I, type 8A, member 2)
- Cacna2d2 (calcium channel, voltage-dependent, alpha 2/delta subunit 2)
- C9orf72 (C9orf72, member of C9orf72-SMCR8 complex)
